Organism: Mus musculus
Source: miEAA, NPInter mature

microRNAs (28):
- mmu-miR-101a-3p
- mmu-miR-137-3p
- mmu-miR-201-5p
- mmu-miR-25-3p
- mmu-miR-297a-3p
- mmu-miR-297b-3p
- mmu-miR-297c-3p
- mmu-miR-302b-3p
- mmu-miR-302c-3p
- mmu-miR-32-5p
- mmu-miR-363-3p
- mmu-miR-367-3p
- mmu-miR-431-3p
- mmu-miR-466a-3p
- mmu-miR-466b-3p
- mmu-miR-466c-3p
- mmu-miR-466d-3p
- mmu-miR-466e-3p
- mmu-miR-467a-3p
- mmu-miR-467b-3p
- mmu-miR-467d-3p
- mmu-miR-467e-3p
- mmu-miR-467g
- mmu-miR-484
- mmu-miR-669m-3p
- mmu-miR-881-3p
- mmu-miR-92a-3p
- mmu-miR-92b-3p

microRNA set: Lats2
